PD134714
Homo sapiens, Probes & Drugs

Targets (5):
- KCNH2 (potassium voltage-gated channel subfamily H member 2): biochemical pActivity 4.5
- PIK3CA (phosphatidylinositol-4,5-bisphosphate 3-kinase catalytic subunit alpha): biochemical pActivity 5.51
- PIK3CB (phosphatidylinositol-4,5-bisphosphate 3-kinase catalytic subunit beta): biochemical pActivity 5.78
- PIK3CD (phosphatidylinositol-4,5-bisphosphate 3-kinase catalytic subunit delta): biochemical pActivity 7.86
- PIK3CG (phosphatidylinositol-4,5-bisphosphate 3-kinase catalytic subunit gamma): biochemical pActivity 6.54
